Organism: Homo sapiens
Source: Alliance of Genome Resources disease annotations
Evidence codes: IAGP association of genotype and phenotype

Associated genes (1):
- MIMS1 (mitochondrial inner membrane structural 1): implicated, IAGP

Disease: spondyloepimetaphyseal dysplasia with tracheal stenosis and ectodermal dysplasia
A spondyloepimetaphyseal dysplasia characterized by short stature, a general delay in bone maturation and epiphyseal ossification, and features suggestive of ectodermal dysplasia, including conical teeth and/or early tooth decay and sparse hair, that has material basis in homozygous or compound heterozygous mutation in the MIMS1 gene on chromosome 18p11.
Identifier: DOID:0070824
Synonyms: SEMDTSED
Parent terms: is a autosomal recessive disease; is a spondyloepimetaphyseal dysplasia; is a ectodermal dysplasia; is a tracheal stenosis
